# MDL-106327DA

Organism: Homo sapiens
Source: Probes & Drugs

Targets (9):
- CDK4 (cyclin dependent kinase 4): biochemical pActivity 5.7
- CCND1 (cyclin D1): biochemical pActivity 5.7
- CDK1 (cyclin dependent kinase 1): biochemical pActivity 6.65
- CCNE2 (cyclin E2): biochemical pActivity 7.3
- CCNB2 (cyclin B2): biochemical pActivity 6.65
- CCNE1 (cyclin E1): biochemical pActivity 7.3
- CCNB3 (cyclin B3): biochemical pActivity 6.65
- CDK2 (cyclin dependent kinase 2): biochemical pActivity 7.3
- CCNB1 (cyclin B1): biochemical pActivity 6.65
